Organism: Homo sapiens
Source: Enrichr library Rummagene signatures
Set type: gene sets mined from supplementary tables of open-access papers
Resource: https://rummagene.com/

Labelled up (792):
TRPM4, RAPGEF1, GEM, ADAMTS6, PLA2G2A, UPK2, TP53INP1, ST3GAL1, DLX6, ENTPD4, PAPPA2, HAND1, TNFSF15, FAM76A, BCL2, RTN2, TNS3, MORC4, LMBRD2, MAFB, ENC1, ASXL1, KIF16B, ZMAT4, SCPEP1,
MPZL1, ASAP1, ARL4C, AMOT, TACSTD2, CTSO, FST, KHDRBS3, TRIML2, ARHGAP18, FOXI3, CYP11A1, SPPL2A, BMP4, GAB4, PLOD2, HLA-DRB4, HIPK3, SNX25, CLN3, GPR87, TOM1L2, TNFAIP8, SYT7, VAMP5,
KRT23, P2RY2, EDEM2, PRKCH, DLC1, GABRP, FIGN, PXDC1, FBXO8, PTS, MANEA, COL4A5, CAPN6, ACP3, SERINC5, SLK, CCDC126, CTTNBP2, HAPLN1, DIAPH2, LCP1, NET1, WBP1L, AKT3, LRRC4C,
TBC1D1, WIPI1, DNAJC6, RTL5, BOC, ELF1, SYDE2, SLC15A1, FUT4, COG6, TANC2, IL6, GSTK1, TMEM51, SEMA6D, BNC1, KRT18, TANC1, TMEM87B, CCNG2, GPRC5A, SMPDL3A, SDK1, ADHFE1, GUCY1A1,
EHBP1, MAP3K1, TLCD2, RASSF9, B4GALT6, SLC35D2, REV3L, TFAP2B, ZFHX3, MINAR1, DERA, CBLB, DNAJC15, CDH11, PATJ, CAB39L, EXPH5, PRLR, MYOF, PTPRM, VIPR1, ADAMTS18, LMBRD1, PRKD1, RIN2,
ANKS1A, CREBRF, TMPRSS13, SEMA3C, EFHD1, ATP7B, CEBPA, CD47, UNC13C, GAREM1, CCKBR, TTC7B, NAV1, MAB21L3, ZNF708, FRMD4B, OVCH2, RGL2, PLEKHA6, TMOD2, DSP, KIFAP3, WNT4, MMP28, TRIL,
CSAD, SGK2, USP43, GLUD2, COMMD8, ITFG1, SMAD6, ATG7, ACSL1, GREB1L, TCIM, CREB3L2, ATP6V1H, LRRN1, BARX2, TNC, FDX1, MAGI3, SPINT2, ZNF716, TEAD1, PLCE1, STOM, OPHN1, ARID5B,
SATB1, UBALD2, EYA1, ANKMY2, RNF217, RASGEF1B, SMAGP, PLXDC2, ERRFI1, MOSPD1, LRRC32, HUNK, FUT8, GPR39, KRT7, DOK6, KLF8, NTF4, ZNF518B, ZNF670, VSIG2, LAMA1, HLA-DRB1, PPARG, SLC40A1,
WASL, NFIL3, IL1R1, IL6ST, KCNA4, DSC2, YPEL2, FER, SESN3, LIFR, MTMR10, PLXNA2, TRPV6, UNC5C, FZD6, ADAM9, THRB, ACSS2, APOA2, PEG10, ACSF2, IGFBP3, RAP2C, SPDYA, EYA2,
TACC1, KLHL24, CRH, CLDN4, CRIM1, TFAP2A, ARHGAP32, TNFRSF19, FAM184A, LYPD6, TRIM17, ARFGEF2, SUCO, BNIPL, ATP6V0D2, TEAD3, SACK1B, LUM, GPR50, FAM43A, CITED2, MACIR, JUN, THSD7A, DLX5,
SLC39A11, ZNF703, CAPN2, SMYD2, PKP2, ITPRID2, TMCC3, ZNF718, TUFT1, PALLD, HLA-DRB3, SELENOP, MTSS2, HSPB1, F11R, SH3BP5, GRHL1, PDE10A, BMPR2, JADE3, HID1, TTLL7, ADAM12, ZNF732, SLC2A3,
SOWAHC, ELMO1, KANK1, RUBCNL, TMEM139, IGSF3, EFNA1, MCCC1, SLC7A8, SPOPL, MED13L, TPM1, ZNF750, PRSS12, GADD45B, RGL1, LAMP2, FYB1, KLK6, GRHL3, SPTSSB, STAP2, TPTE2, MEIS1, KCTD12,
SLIT3, HSD17B14, PXN, MAN1A1, CYRIA, GM2A, ATP6V0A4, DOK4, PRKY, NUAK1, ID4, MCHR1, EPSTI1, PTGIS, PRRG4, ZNF436, FOXI1, PTCH1, TNFAIP3, TRPM7, SVEP1, ANXA4, CLN5, SLCO2A1, MXRA8,
GAB2, SLC22A23, YAP1, GSTM3, SGK1, PARD6B, ARHGAP24, LYN, HOXB2, GCLM, SLC7A5, KALRN, BCL2L11, ISL1, EDN1, ZFP36L1, ATP12A, GLA, RHOBTB3, CRABP2, LRRC37A3, ID1, RADX, SPINT1, GRHL2,
SNX13, TFAP2C, TMEM171, ADCY10, AP1S1, SOWAHB, ATP8B1, AFAP1L2, HNMT, ATP11B, GATA3, ATP2B1, MEIS2, SPAM1, CALCOCO1, SC5D, AJAP1, NBEAL1, MBNL3, ABCD3, ELF4, CGN, ARSG, SMPD1, MYCT1,
TMC5, LYPD6B, RCOR1, NRP1, VAMP7, B4GALT1, NMNAT2, ARL15, ENPEP, BCL6, PARP8, EPHB1, ART5, PCNX4, ASAP2, NUAK2, SLC22A5, EMILIN2, WIPF1, LPGAT1, GDF6, SEPTIN8, YPEL5, SHD, TBC1D9,
CHD3, RIPOR2, FOS, MPP1, TPTE, CSF2RA, PSTPIP2, CLDN1, LYPD1, DNMBP, NFKBIA, FANK1, CTSL, ATP2B4, TESK2, SLC5A6, CPEB4, KIAA0040, NHERF1, CCDC122, CRTC3, PLPP1, MSH6, TLE4, BMF,
COL25A1, PTN, MARK1, TBX3, MYO5B, PLIN2, PRICKLE2, SEMA3D, BTG2, CCDC191, BAMBI, CDC50A, CHST15, DACT1, CDON, PIEZO2, HAS2, GSTO1, TFPI, TAGLN2, POGLUT3, NCOA3, HIC2, NUDT4, HCAR2,
LAMB1, IKZF2, SMARCA2, DIO3, IL17RE, CLIC5, LY6E, SLC13A4, CYSLTR2, ZCCHC2, ANXA9, GAS7, MAGEH1, CDH10, TRIM38, EPB41L3, FAM20A, RARB, GAS1, TCF4, CCNDBP1, OSBPL9, PPFIBP2, MAP2, ARHGAP28,
EPAS1, MUC15, PIP4K2A, ZNF726, KRT16, S100A10, TMEM229A, PMP22, DCAF6, TINAGL1, ITGA9, HDHD3, CXCL14, NHSL1, SETBP1, PRR15, MFAP3L, HSPB8, DTX4, P2RY13, DNAH11, RYBP, FBN2, DLL1, SGCG,
SH2D4A, STON2, CDH20, PDZD2, HEY1, HPGD, DENND4A, FGF10, VGLL1, JCAD, FAXDC2, HCAR3, RASGRP1, CLDN10, GPR171, NPNT, ZNF880, MERTK, LHFPL6, ARHGAP10, CRYBA1, FEZ1, CACNG4, SPARCL1, CA2,
ITGAV, SAT1, NR2F2, PTCHD1, DOP1B, FRRS1, GRAMD2B, RARRES2, IVNS1ABP, OLFML3, KCNK12, SLC16A6, HERPUD1, PALS1, SECISBP2L, SLC2A1, TP63, METRNL, IGFBP7, UFL1, NABP1, LRP1, GATA2, PCLO, STARD4,
SPNS2, SLC44A2, SLC2A14, COLEC12, DIP2B, TLE3, TCF7L2, CSF1R, MED12, IL17RC, GALNT6, ZBTB10, UBL3, ZNF90, TSC22D2, RNF43, STAT6, ESYT2, CASQ1, FOXO4, ANXA3, PARVA, ARHGAP29, ELF2, NDRG2,
SLFN5, FREM1, GALNT11, SVIL, SHB, KANK4, LRP2, SAP30L, MAP3K8, MPC2, CNTN4, EGFR, ARF6, SIRAL2, PKDCC, NRIP1, MYADM, PIK3R1, DOCK9, CRPPA, TMPRSS11E, DAG1, SLC7A4, ADAMTS3, CRYL1,
ZNF117, ACKR3, PPP3CC, ALAD, PI4KA, AMOTL1, VIT, CCBE1, HSD17B11, TRIM21, FAM110B, ZNF595, HERC1, KCNJ13, KDM6B, MTARC2, MOSPD2, JUP, WLS, PPARGC1A, TRIM55, DNMT3L, ITSN2, SOX9, RREB1,
SNAI2, LRCH1, DENND4C, SLC8A1, LRRC37A2, PAQR8, ABCG2, LRRC37B, RHOB, VIPR2, SMPX, CD99, BZW2, CAMK2D, GLUD1, FMR1, MESD, P2RY14, ID2, SLC11A2, PRKX, EFNB2, ACADL, LPCAT2, DUSP5,
CCSER1, RELL1, SETD7, AKTIP, VTCN1, RBMS1, LIN37, KDM7A, FBLN1, TUT7, AHNAK, ERP27, BHLHE40, KRT222, SH3KBP1, MED12L, SOCS3, SBSPON, SEMA3E, LY6K, TMEM154, RAB11FIP1, POSTN, EDNRB, SLC35D1,
P2RY6, SERTAD2, CREG1, KRT19, CA5B, CAMK1G, CLSTN2, CHN2, QPRT, RNF149, RPS6KA3, FOXJ2, TMEM54, SLC7A2, SERPINB9, TNFSF8, FCHO2, TET2, RAB31, CLIP1, KAT2B, VAMP8, EPB41L4A, FLRT3, LRATD2,
IRF2BP2, BTK, MAGED1, BACE1, DMD, DLGAP4, HGSNAT, LIMA1, PLPP3, RHOBTB2, CCR7, ZFP36, LURAP1L, CTSV, MTUS2, CLCN5, MANBA, HLA-DRB5, RYR2, EGR1, OPTN, SFMBT2, CILK1, DLX3, FN1,
GJD2, RNF152, UBE2J1, PBX1, SLC16A4, ANO6, OSTF1, LRRC1, ADRA1B, ZNF490, UBASH3B, SLC3A2, ATP10D, LRRC37A, SLC12A2, CLMP, USP25, TMTC2, ANKRD1, MBNL2, TP53BP2, ATP6V1C2, AADAT, ADAMTS9, SLC60A2,
ARRDC3, KLF6, NRK, DOK5, PDK4, COL6A6, FREM2, IGFBPL1, TGFB2, IRS1, TMEM150C, NNT, TSPAN13, CDH1, SCUBE3, ARHGAP31, TXNIP, PTGR2, ZNF800, DBI, ZC3H12C, ARID3A, LEF1, SPIN4, ATP1A4,
ALCAM, FNIP2, KIAA1217, SNX2, RGS16, DNAJC1, ENDOD1, RAB25, GCM1, GADD45A, PRTG, SGPP1, CAMK2N1, CCDC69, ZNF728, PPM1L, IGDCC3

Gene list: PMC5692555-pnas.1708341114.sd02.xlsx-up-regulated SSEA-5-gene Name
Study: PMC5692555
